nuclear mRNA surveillance (GO:0071028)
Mus musculus, miEAA, GO Annotations indirect mature

microRNAs (18):
mmu-miR-10a-5p, mmu-miR-10b-5p, mmu-miR-1195, mmu-miR-139-5p, mmu-miR-17-5p, mmu-miR-290a-5p, mmu-miR-292a-5p, mmu-miR-298-5p, mmu-miR-301b-3p, mmu-miR-3082-5p, mmu-miR-3089-5p, mmu-miR-339-5p, mmu-miR-5135, mmu-miR-665-3p, mmu-miR-706, mmu-miR-709, mmu-miR-759, mmu-miR-804
